Organism: Homo sapiens
Source: SynGO

Annotated genes (1):
- WASF1 (WASP family member 1): PMID 18287015 (cultneuron, confocal, rnai)

Synaptic term: dendritic transport of mitochondrion
GO term: GO:0098939
